Transcription factor: Sp1 (trans-acting transcription factor 1)
Species: Mus musculus
Database: TransmiR v3, ChIP-seq

Level 1: binding at a predicted promoter (125):
mmu-mir-101c mmu-mir-107 mmu-mir-10a mmu-mir-1191b mmu-mir-12178 mmu-mir-12180 mmu-mir-12181 mmu-mir-12185 mmu-mir-12186 mmu-mir-12187 mmu-mir-12188 mmu-mir-12191 mmu-mir-12192 mmu-mir-12193 mmu-mir-12194 mmu-mir-12197 mmu-mir-12200 mmu-mir-12201 mmu-mir-12202 mmu-mir-12203 mmu-mir-12206 mmu-mir-1231 mmu-mir-126a mmu-mir-1271 mmu-mir-130a
mmu-mir-132 mmu-mir-135b mmu-mir-138-2 mmu-mir-144 mmu-mir-146b mmu-mir-17 mmu-mir-1895 mmu-mir-18a mmu-mir-1900 mmu-mir-1901 mmu-mir-1906-1 mmu-mir-1941 mmu-mir-1945 mmu-mir-1946b mmu-mir-1953 mmu-mir-1956 mmu-mir-196b mmu-mir-1970b mmu-mir-1970c mmu-mir-19a mmu-mir-19b-1 mmu-mir-203b mmu-mir-20a mmu-mir-212 mmu-mir-218-2
mmu-mir-219a-1 mmu-mir-21c mmu-mir-3063 mmu-mir-3073b mmu-mir-3079 mmu-mir-3083 mmu-mir-3083b mmu-mir-3086 mmu-mir-3089 mmu-mir-3099 mmu-mir-342 mmu-mir-3473c mmu-mir-3473d mmu-mir-451a mmu-mir-455 mmu-mir-484 mmu-mir-486a mmu-mir-497b mmu-mir-5103 mmu-mir-5104b mmu-mir-5119 mmu-mir-5124a mmu-mir-5126 mmu-mir-5129 mmu-mir-5135
mmu-mir-5136 mmu-mir-5615-1 mmu-mir-5620 mmu-mir-5627 mmu-mir-6236 mmu-mir-6241 mmu-mir-6347 mmu-mir-6349 mmu-mir-6369 mmu-mir-6394 mmu-mir-6399 mmu-mir-6546 mmu-mir-672 mmu-mir-688 mmu-mir-690 mmu-mir-6917 mmu-mir-692-2 mmu-mir-695 mmu-mir-6995 mmu-mir-701 mmu-mir-7012 mmu-mir-7023 mmu-mir-7040 mmu-mir-7047 mmu-mir-708
mmu-mir-7085 mmu-mir-718 mmu-mir-7213 mmu-mir-7216 mmu-mir-7227 mmu-mir-7235 mmu-mir-7240 mmu-mir-7243 mmu-mir-762 mmu-mir-763 mmu-mir-7658 mmu-mir-7670 mmu-mir-770 mmu-mir-7b mmu-mir-8091 mmu-mir-8099-1 mmu-mir-8105 mmu-mir-8109 mmu-mir-8110 mmu-mir-8111 mmu-mir-8116 mmu-mir-9-2 mmu-mir-92a-1 mmu-mir-92b mmu-mir-9768

Level 2: binding at a promoter supported by high-throughput data (498):
mmu-mir-760, mmu-mir-1964, mmu-mir-7031, mmu-mir-501, mmu-mir-6975, mmu-mir-7650, mmu-mir-1967, mmu-mir-6392, mmu-mir-7042, mmu-mir-6896, mmu-mir-7039, mmu-mir-6930, mmu-mir-3572, mmu-mir-6918, mmu-mir-7665, mmu-mir-1306, mmu-mir-7115, mmu-mir-598, mmu-mir-7663, mmu-mir-7021, mmu-mir-6947, mmu-mir-7082, mmu-mir-9-3, mmu-mir-6908, mmu-mir-29b-2,
mmu-mir-219c, mmu-mir-22, mmu-mir-7119, mmu-mir-5132, mmu-mir-6541, mmu-mir-7030, mmu-mir-7035, mmu-mir-7044, mmu-mir-339, mmu-mir-877, mmu-mir-5623, mmu-mir-7059, mmu-mir-6516, mmu-mir-6968, mmu-mir-5106, mmu-mir-1962, mmu-mir-8118, mmu-mir-744, mmu-mir-6979, mmu-mir-3473f, mmu-mir-6921, mmu-mir-450b, mmu-mir-7666, mmu-mir-340, mmu-mir-218-1,
mmu-mir-6916, mmu-mir-721, mmu-mir-7020, mmu-mir-7080, mmu-mir-7672, mmu-mir-6997, mmu-mir-499, mmu-mir-7a-1, mmu-mir-7077, mmu-mir-491, mmu-mir-6945, mmu-mir-7055, mmu-mir-7653, mmu-mir-6991, mmu-mir-302c, mmu-mir-7060, mmu-mir-5046, mmu-mir-8100, mmu-mir-697, mmu-mir-25, mmu-mir-125a, mmu-mir-3087, mmu-mir-7026, mmu-mir-7008, mmu-mir-8104,
mmu-mir-302b, mmu-mir-8106, mmu-mir-152, mmu-mir-6937, mmu-mir-7084, mmu-mir-6911, mmu-mir-8098, mmu-mir-6391, mmu-mir-3058, mmu-mir-5131, mmu-let-7a-1, mmu-mir-1249, mmu-mir-7646, mmu-mir-324, mmu-mir-16-1, mmu-mir-3067, mmu-mir-6335, mmu-mir-8102, mmu-mir-207, mmu-mir-7238, mmu-mir-1927, mmu-mir-7016, mmu-mir-6898, mmu-mir-6374, mmu-mir-6922,
mmu-mir-879, mmu-mir-8101, mmu-mir-7068, mmu-mir-7036b, mmu-mir-7067, mmu-mir-30c-1, mmu-mir-3088, mmu-mir-6932, mmu-mir-3101, mmu-mir-7654, mmu-mir-5710, mmu-mir-6904, mmu-mir-181d, mmu-mir-5116, mmu-mir-1192, mmu-mir-7075, mmu-mir-7662, mmu-mir-6345, mmu-mir-24-2, mmu-mir-1960, mmu-mir-7225, mmu-mir-425, mmu-mir-320, mmu-mir-330, mmu-mir-367,
mmu-mir-6971, mmu-mir-3618, mmu-mir-6967-1, mmu-mir-1291, mmu-mir-5101, mmu-mir-193a, mmu-mir-6976, mmu-mir-8097, mmu-mir-6966, mmu-mir-103-2, mmu-mir-8093, mmu-mir-6933, mmu-mir-96, mmu-mir-3473a, mmu-mir-3060, mmu-mir-1942, mmu-mir-6993, mmu-mir-106b, mmu-mir-707, mmu-mir-326, mmu-mir-128-1, mmu-mir-7657, mmu-mir-6912, mmu-mir-7017, mmu-mir-6954,
mmu-mir-7117, mmu-mir-6990, mmu-mir-6400, mmu-mir-6955, mmu-mir-5123, mmu-mir-30a, mmu-mir-6905, mmu-mir-1b, mmu-mir-3082, mmu-mir-1933, mmu-mir-5621, mmu-mir-7013, mmu-mir-8095, mmu-mir-3113, mmu-mir-5107, mmu-mir-322, mmu-mir-1892, mmu-mir-148b, mmu-mir-6903, mmu-mir-7081, mmu-mir-6986, mmu-mir-7063, mmu-mir-7003, mmu-mir-185, mmu-mir-7116,
mmu-mir-5114, mmu-mir-1898, mmu-mir-6919, mmu-mir-7091, mmu-mir-149, mmu-mir-7036a, mmu-mir-8108, mmu-mir-3108, mmu-mir-33, mmu-mir-3097, mmu-mir-3061, mmu-mir-687, mmu-mir-1936, mmu-mir-7022, mmu-mir-3112, mmu-mir-7028, mmu-mir-6929, mmu-mir-5121, mmu-mir-704, mmu-mir-1963, mmu-mir-1191a, mmu-mir-7087, mmu-mir-6931, mmu-mir-1843b, mmu-mir-7647,
mmu-mir-5098, mmu-mir-1934, mmu-mir-6371, mmu-mir-182, mmu-mir-7652, mmu-mir-7045, mmu-mir-98, mmu-mir-302d, mmu-mir-542, mmu-mir-15b, mmu-mir-719, mmu-mir-7005, mmu-mir-6940, mmu-mir-142a, mmu-mir-301a, mmu-mir-7083, mmu-let-7b, mmu-mir-6970, mmu-mir-7015, mmu-mir-6999, mmu-mir-449a, mmu-mir-677, mmu-let-7d, mmu-mir-28c, mmu-mir-139,
mmu-mir-186, mmu-mir-1949, mmu-mir-6994, mmu-mir-1893, mmu-mir-27b, mmu-let-7c-2, mmu-mir-5128, mmu-mir-3094, mmu-mir-378a, mmu-mir-101b, mmu-mir-652, mmu-mir-693, mmu-mir-6418, mmu-mir-188, mmu-mir-698, mmu-mir-6952, mmu-mir-1930, mmu-mir-26a-2, mmu-mir-678, mmu-mir-500, mmu-mir-3535, mmu-mir-6967-2, mmu-mir-219b, mmu-mir-5133, mmu-mir-6992,
mmu-mir-7049, mmu-mir-7677, mmu-mir-6352, mmu-mir-7079, mmu-mir-574, mmu-mir-350, mmu-mir-7226, mmu-mir-486b, mmu-mir-7090, mmu-mir-6944, mmu-mir-6998, mmu-mir-5709, mmu-mir-1955, mmu-mir-7687, mmu-mir-3473g, mmu-mir-546, mmu-mir-26a-1, mmu-mir-1902, mmu-mir-7024, mmu-mir-7001, mmu-mir-6899, mmu-mir-7065, mmu-mir-7069, mmu-mir-6959, mmu-mir-7078,
mmu-mir-7675, mmu-mir-450a-1, mmu-mir-705, mmu-mir-6939, mmu-mir-6539, mmu-mir-6902, mmu-mir-7648, mmu-mir-7006, mmu-mir-6964, mmu-mir-30c-2, mmu-mir-6965, mmu-mir-3077, mmu-let-7e, mmu-mir-101a, mmu-mir-5616, mmu-mir-449b, mmu-mir-7212, mmu-mir-5619, mmu-mir-7004, mmu-mir-3091, mmu-mir-7034, mmu-mir-6936, mmu-mir-1843a, mmu-mir-351, mmu-mir-31,
mmu-mir-6943, mmu-mir-3473e, mmu-mir-700, mmu-mir-3084-2, mmu-mir-6961, mmu-mir-676, mmu-mir-7673, mmu-mir-302a, mmu-mir-7669, mmu-mir-93, mmu-mir-153, mmu-mir-6973b, mmu-mir-7674, mmu-mir-6901, mmu-mir-148a, mmu-mir-193b, mmu-let-7g, mmu-mir-6984, mmu-mir-1968, mmu-mir-29c, mmu-mir-717, mmu-mir-7053, mmu-mir-5622, mmu-mir-6985, mmu-mir-6987,
mmu-mir-6897, mmu-mir-686, mmu-mir-331, mmu-mir-7092, mmu-mir-6537, mmu-mir-140, mmu-mir-26b, mmu-mir-7578, mmu-mir-6769b, mmu-mir-1951, mmu-mir-3104, mmu-mir-181c, mmu-mir-532, mmu-mir-6948, mmu-mir-3066, mmu-mir-449c, mmu-mir-6934, mmu-mir-1839, mmu-mir-3084-1, mmu-mir-21a, mmu-mir-6909, mmu-mir-6359, mmu-mir-99b, mmu-mir-1947, mmu-mir-1958,
mmu-mir-7048, mmu-mir-702, mmu-mir-6907, mmu-mir-5100, mmu-mir-3098, mmu-mir-1938, mmu-mir-7051, mmu-mir-7089, mmu-mir-6927, mmu-mir-7032, mmu-mir-6387, mmu-mir-5125, mmu-mir-6925, mmu-mir-23b, mmu-mir-3064, mmu-mir-7019, mmu-mir-3102, mmu-mir-3569, mmu-mir-1907, mmu-mir-6403, mmu-mir-7037, mmu-mir-7118, mmu-mir-1966, mmu-mir-8092, mmu-mir-3076,
mmu-mir-7231, mmu-mir-692-1, mmu-mir-7009, mmu-mir-203, mmu-mir-7224, mmu-mir-7046, mmu-mir-6928, mmu-let-7f-2, mmu-mir-5113, mmu-mir-30e, mmu-mir-343, mmu-mir-7000, mmu-mir-7214, mmu-let-7i, mmu-mir-6910, mmu-mir-7660, mmu-mir-706, mmu-mir-9769, mmu-mir-8094, mmu-mir-6407, mmu-mir-5134, mmu-mir-6953, mmu-mir-664, mmu-mir-5618, mmu-mir-1943,
mmu-mir-7664, mmu-mir-505, mmu-mir-7236, mmu-mir-365-1, mmu-mir-6384, mmu-mir-3971, mmu-mir-7071, mmu-mir-7074, mmu-mir-210, mmu-mir-8112, mmu-mir-6977, mmu-mir-6942, mmu-mir-1957a, mmu-mir-6988, mmu-mir-7038, mmu-mir-3474, mmu-mir-6963, mmu-mir-6538, mmu-mir-1929, mmu-mir-23a, mmu-mir-7033, mmu-mir-6920, mmu-mir-2861, mmu-mir-5625, mmu-mir-362,
mmu-mir-24-1, mmu-mir-3062, mmu-mir-1950, mmu-mir-6926, mmu-mir-7052, mmu-mir-6914, mmu-mir-7661, mmu-mir-7073, mmu-mir-7029, mmu-mir-346, mmu-mir-6951, mmu-mir-183, mmu-mir-7655, mmu-mir-7064, mmu-mir-151, mmu-mir-3057, mmu-mir-7054, mmu-mir-7651, mmu-mir-450a-2, mmu-mir-7237, mmu-mir-6996, mmu-mir-3960, mmu-mir-6915, mmu-mir-1894, mmu-mir-7219,
mmu-mir-6402, mmu-mir-6941, mmu-mir-32, mmu-mir-1247, mmu-mir-15a, mmu-mir-761, mmu-mir-1982, mmu-mir-7659, mmu-mir-27a, mmu-mir-1981, mmu-mir-503, mmu-let-7f-1, mmu-mir-709, mmu-mir-1190, mmu-mir-8114, mmu-mir-6958, mmu-mir-28a, mmu-mir-7041, mmu-mir-103-1, mmu-mir-483, mmu-mir-6935, mmu-mir-30d, mmu-mir-7027, mmu-mir-1931, mmu-mir-6989,
mmu-mir-6957, mmu-mir-6913, mmu-mir-7682, mmu-mir-7018, mmu-mir-7043, mmu-mir-5122, mmu-mir-6956, mmu-mir-6960, mmu-mir-3069, mmu-mir-338, mmu-mir-6962, mmu-mir-7667, mmu-mir-191, mmu-mir-8107, mmu-mir-345, mmu-mir-7061, mmu-mir-3075, mmu-mir-6946, mmu-mir-6900, mmu-mir-1948, mmu-mir-3092, mmu-mir-5130, mmu-mir-16-2
